Organism: Homo sapiens
Source: miEAA, miRTarBase mature

microRNAs (1):
- hsa-miR-27a-3p

microRNA set: LENG1
